GO term: carbohydrate derivative binding
Species: Candida dubliniensis CD36
Database: Gene Ontology annotations
Description: Binding to a carbohydrate derivative.
Identifier: GO:0097367
Parent terms: is a binding
Child terms with annotated genes: nucleoside binding (5); chitin binding (1); ribonucleotide binding (478); fructose-6-phosphate binding (1)
Aspect: molecular function
Further genes annotated only to more specific terms: 482
Evidence codes: IEA electronic annotation

Genes annotated directly (3):
- CD36_45060 (uncharacterized protein): enables, IEA
- GFA1 (glutamine--fructose-6-phosphate transaminase (isomerizing)): enables, IEA
- PGI1 (glucose-6-phosphate isomerase): enables, IEA
